mRNA catabolic process
Candida parapsilosis CDC317, Gene Ontology annotations

The chemical reactions and pathways resulting in the breakdown of mRNA, messenger RNA, which is responsible for carrying the coded genetic 'message', transcribed from DNA, to sites of protein assembly at the ribosomes.

Identifier: GO:0006402
Synonyms: mRNA breakdown; mRNA catabolism; mRNA degradation
Parent terms: is a RNA catabolic process; is a negative regulation of gene expression; is a mRNA metabolic process
Child terms with annotated genes: nuclear-transcribed mRNA catabolic process (13)
Aspect: biological process
Evidence codes: IEA electronic annotation

Genes annotated directly (1):
- CPAR2_805580 (CCR4-NOT core subunit): acts upstream of or within, IEA

Further genes annotated to more specific terms (12):
- CPAR2_108740 (polyadenylate-binding protein)
- CPAR2_201250 (uncharacterized protein)
- CPAR2_400650 (exosome non-catalytic core subunit)
- CPAR2_406030 (uncharacterized protein)
- CPAR2_502910 (uncharacterized protein)
- CPAR2_700760 (exosome catalytic subunit)
- CPAR2_702830 (U6 snRNA complex subunit)
- CPAR2_802540 (ribosome dissociation factor)
- DCP2 (decapping enzyme complex catalytic subunit)
- PAP1 (polynucleotide adenylyltransferase)
- RAT1 (ssRNA exonuclease)
- RRP6 (exosome nuclease subunit)
